# response to fungus

Organism: Homo sapiens
Source: miEAA, miRPathDB GO Biological process mature

microRNAs (1):
- hsa-miR-146a-5p
